ANAPC2
Homo sapiens, miEAA, NPInter mature

microRNAs (13):
- hsa-miR-3187-3p
- hsa-miR-195-3p
- hsa-miR-15b-5p
- hsa-miR-424-5p
- hsa-miR-520f-3p
- hsa-miR-762
- hsa-miR-503-3p
- hsa-miR-218-1-3p
- hsa-miR-939-5p
- hsa-miR-497-3p
- hsa-miR-16-1-3p
- hsa-miR-103a-2-5p
- hsa-miR-93-3p
